Organism: Pseudomonas aeruginosa PAO1
Source: Gene Ontology annotations
Aspect: biological process
Evidence codes: IBA biological aspect of ancestor

Genes annotated directly (1):
- adk (adenylate kinase): involved in, IBA

Further genes annotated to more specific terms (41):
- PA0145 (hypothetical protein)
- ribF (bifunctional riboflavin kinase/FMN adenylyltransferase)
- PA3517 (adenylosuccinate lyase)
- apt (adenine phosphoribosyltransferase)
- PA1345 (hypothetical protein)
- pyrC (dihydroorotase)
- purL (phosphoribosylformylglycinamidine synthase)
- pvdF (pyoverdine synthetase F)
- PA0144 (hypothetical protein)
- PA4645 (hypoxanthine-guanine phosphoribosyltransferase)
- carB (carbamoyl phosphate synthase large subunit)
- purE (5-(carboxyamino)imidazole ribonucleotide mutase)
- PA1944 (hypothetical protein)
- purA (adenylosuccinate synthetase)
- guaB (inosine 5'-monophosphate dehydrogenase)
- purD (phosphoribosylamine--glycine ligase)
- purM (phosphoribosylformylglycinamidine cyclo-ligase)
- thyA (thymidylate synthase)
- purF (amidophosphoribosyltransferase)
- purK (5-(carboxyamino)imidazole ribonucleotide synthase)
- PA3480 (deoxycytidine triphosphate deaminase)
- pyrD (dihydroorotate dehydrogenase)
- pyrB (aspartate carbamoyltransferase)
- purU2 (formyltetrahydrofolate deformylase)
- amn (AMP nucleosidase)
- pyrF (orotidine 5'-phosphate decarboxylase)
- pyrE (orotate phosphoribosyltransferase)
- purH (bifunctional phosphoribosylaminoimidazolecarboxamide formyltransferase/IMP cyclohydrolase)
- purN (phosphoribosylglycinamide formyltransferase)
- PA3516 (adenylosuccinate lyase)
- gmk (guanylate kinase)
- guaA (GMP synthase)
- purU1 (formyltetrahydrofolate deformylase)
- prs (ribose-phosphate pyrophosphokinase)
- carA (carbamoyl phosphate synthase small subunit)
- upp (uracil phosphoribosyltransferase)
- dut (deoxyuridine 5'-triphosphate nucleotidohydrolase)
- purT (phosphoribosylglycinamide formyltransferase)
- PA5298 (xanthine phosphoribosyltransferase)
- purB (adenylosuccinate lyase)
- purC (phosphoribosylaminoimidazole-succinocarboxamide synthase)

GO term: nucleoside monophosphate metabolic process
The chemical reactions and pathways involving a nucleoside monophosphate, a compound consisting of a nucleobase linked to a deoxyribose or ribose sugar esterified with phosphate on the sugar.
Identifier: GO:0009123
Synonyms: nucleoside monophosphate metabolism
Parent terms: is a nucleoside phosphate metabolic process
Child terms with annotated genes: nucleoside monophosphate biosynthetic process (39); nucleoside monophosphate catabolic process (2); purine nucleoside monophosphate metabolic process (27); pyrimidine nucleoside monophosphate metabolic process (11); FMN metabolic process (1)
